# Spp1

Organism: Mus musculus
Source: miEAA, miRTarBase mature

microRNAs (9):
mmu-miR-124-3p, mmu-miR-181d-5p, mmu-miR-181a-5p, mmu-miR-377-3p, mmu-miR-181c-5p, mmu-miR-3065-5p, mmu-miR-340-5p, mmu-miR-27a-3p, mmu-miR-181b-5p
